# PMC10475367__F2

Organism: Homo sapiens
Source: Harmonizome dataset PFOCR Pathway Figure Associations 2024
Set type: pathway
Association: protein-pathway associations extracted from figures in published literature
Measurement: association by literature curation

Kyoto Encyclopedia of Genes and Genomes pathway of target genes in CRC (Pathway Figure Optical Character Recognition, )

Genes (18):
- BAD (BCL2 associated agonist of cell death)
- RALGDS (ral guanine nucleotide dissociation stimulator)
- MSH6 (mutS homolog 6)
- SMAD2 (SMAD family member 2)
- CTNNB1 (catenin beta 1)
- GSK3B (glycogen synthase kinase 3 beta)
- MSH3 (mutS homolog 3)
- SMAD4 (SMAD family member 4)
- DCC (DCC netrin 1 receptor)
- CYCS (cytochrome c, somatic)
- CASP3 (caspase 3)
- BAX (BCL2 associated X, apoptosis regulator)
- AKT3 (AKT serine/threonine kinase 3)
- CCND1 (cyclin D1)
- CASP9 (caspase 9)
- BRAF (B-Raf proto-oncogene, serine/threonine kinase)
- MSH2 (mutS homolog 2)
- APC (APC regulator of Wnt signaling pathway)

Study: PMC10475367
Link: https://pfocr.wikipathways.org/figures/PMC10475367__F2.html
